Organism: Homo sapiens
Source: Enrichr library Rummagene transcription factors
Set type: gene sets mined from supplementary tables of open-access papers
Resource: https://rummagene.com/

Genes (23):
- ATG16L1 (autophagy related 16 like 1)
- ATG3 (autophagy related 3)
- ATG9A (autophagy related 9A)
- ATG5 (autophagy related 5)
- MAP1LC3B2 (microtubule associated protein 1 light chain 3 beta 2)
- GABARAP (GABA type A receptor-associated protein)
- ATG9B (autophagy related 9B)
- AMBRA1 (autophagy and beclin 1 regulator 1)
- DRAM1 (DNA damage regulated autophagy modulator 1)
- ATG7 (autophagy related 7)
- ATG12 (autophagy related 12)
- GABARAPL3 (GABA type A receptor associated protein like 3 (pseudogene))
- BECN1 (beclin 1)
- MAP1LC3B (microtubule associated protein 1 light chain 3 beta)
- ULK1 (unc-51 like autophagy activating kinase 1)
- GABARAPL1 (GABA type A receptor associated protein like 1)
- ATG4C (autophagy related 4C cysteine peptidase)
- ATG4D (autophagy related 4D cysteine peptidase)
- ATG10 (autophagy related 10)
- MAP1LC3A (microtubule associated protein 1 light chain 3 alpha)
- ATG4B (autophagy related 4B cysteine peptidase)
- GABARAPL2 (GABA type A receptor associated protein like 2)
- ATG16L2 (autophagy related 16 like 2)

Set: PMC6433264-pone.0214137.s005.xls-DBP ATGCpGs-gene DBP
Study: PMC6433264
